ClinVar Gene-Phenotype Associations
Organism: Homo sapiens
Source: Harmonizome
SNP-phenotype associations curated by ClinVar users from various sources

SEMA7A (Blood group, john milton hagen system)
PNKP (Early infantile epileptic encephalopathy 10)
CYP2C9, VKORC1 (Warfarin response)
AKR1D1 (Bile acid synthesis defect, congenital, 2)
CEP290 (Meckel syndrome type 4)
PCNT (Microcephalic osteodysplastic primordial dwarfism type 2)
G6PC3 (Dursun syndrome)
PRKAR1A (Atrial myxoma, familial)
BIN1, TTN (Autosomal recessive centronuclear myopathy)
CSTA (Exfoliative ichthyosis, autosomal recessive, ichthyosis bullosa of siemens-like)
VSX1 (Craniofacial anomalies and anterior segment dysgenesis syndrome)
NAGS (Hyperammonemia, type III)
PGK1 (Phosphoglycerate kinase 1 deficiency)
SLC17A8 (Deafness, autosomal dominant 25)
CNTN1 (Myopathy, congenital, compton-north)
POMK (Congenital muscular dystrophy-dystroglycanopathy with brain and eye anomalies, type A12)
KIF5C (Cortical dysplasia, complex, with other brain malformations 2)
RAX (Microphthalmia, isolated 3)
NTRK2 (Obesity, hyperphagia, and developmental delay)
HNF1B (Familial hypoplastic, glomerulocystic kidney)
PEX2 (Peroxisome biogenesis disorder 5A)
HESX1 (Pituitary hormone deficiency, combined, 5)
FGA, FGB, FGG (Afibrinogenemia, congenital)
WNT10A (Odontoonychodermal dysplasia)
ATP7A (Menkes kinky-hair syndrome)
PRKCD (Common variable immunodeficiency 9)
THRB (Thyroid hormone resistance, generalized, autosomal dominant)
COQ9 (Coenzyme Q10 deficiency, primary, 5)
SCN11A (Episodic pain syndrome, familial, 3)
TAC3 (Hypogonadotropic hypogonadism 10 with or without anosmia)
